Organism: Rattus norvegicus
Source: miEAA, KEGG mature

microRNAs (20):
rno-let-7i-5p, rno-miR-129-5p, rno-miR-133a-3p, rno-miR-146a-5p, rno-miR-151-5p, rno-miR-181c-5p, rno-miR-190a-5p, rno-miR-199a-5p, rno-miR-203a-3p, rno-miR-21-5p, rno-miR-221-5p, rno-miR-27a-3p, rno-miR-27b-3p, rno-miR-290, rno-miR-29a-3p, rno-miR-30c-1-3p, rno-miR-338-3p, rno-miR-384-5p, rno-miR-672-5p, rno-miR-9a-5p

microRNA set: Influenza A
